Gene set: Regulation of Kinase Activity (GO:0043549)
Species: Homo sapiens
Database: Enrichr library GO Biological Process 2026
Set type: genes annotated to a Gene Ontology biological process
Resource: http://www.geneontology.org/

Genes (25):
- LMO4 (LIM domain only 4)
- FIRRM (FIGNL1 interacting regulator of recombination and mitosis)
- NPRL2 (NPR2 like, GATOR1 complex subunit)
- TMIGD1 (transmembrane and immunoglobulin domain containing 1)
- EMP2 (epithelial membrane protein 2)
- RPS6KB1 (ribosomal protein S6 kinase B1)
- SMG8 (SMG8 nonsense mediated mRNA decay factor)
- LDB1 (LIM domain binding 1)
- RBL1 (RB transcriptional corepressor like 1)
- HNRNPU (heterogeneous nuclear ribonucleoprotein U)
- ZNF16 (zinc finger protein 16)
- RBL2 (RB transcriptional corepressor like 2)
- PRDX3 (peroxiredoxin 3)
- ECT2 (epithelial cell transforming 2)
- ZNF622 (zinc finger protein 622)
- DAPK1 (death associated protein kinase 1)
- FGR (FGR proto-oncogene, Src family tyrosine kinase)
- TSPYL2 (TSPY like 2)
- NEK7 (NIMA related kinase 7)
- DSTYK (dual serine/threonine and tyrosine protein kinase)
- CAMKK2 (calcium/calmodulin dependent protein kinase kinase 2)
- CIMAP3 (ciliary microtubule associated protein 3)
- LDB2 (LIM domain binding 2)
- RB1 (RB transcriptional corepressor 1)
- NHERF1 (NHERF family PDZ scaffold protein 1)
